ph-p
Drosophila melanogaster, FlyEnrichr library GO Biological Process 2018

Set type: genes annotated to a Gene Ontology biological process

Genes (37):
- bru1 (bruno 1)
- bru2 (bruno 2)
- bru3 (bruno 3)
- cas (castor)
- CG12384 (uncharacterized protein)
- CG32767 (uncharacterized protein)
- CG7691 (uncharacterized protein)
- cic (capicua)
- Dsp1 (Dorsal switch protein 1)
- dsx (doublesex)
- E(z) (Enhancer of zeste)
- E2f2 (E2F transcription factor 2)
- eIF4EHP (eukaryotic translation initiation factor 4E homologous protein)
- emc (extra macrochaetae)
- fs(1)h (female sterile (1) homeotic)
- geminin (geminin)
- Gsc (Goosecoid)
- HDAC1 (Histone deacetylase 1)
- kis (kismet)
- knrl (knirps-like)
- kra (krasavietz)
- L (Lobe)
- Nos (Nitric oxide synthase)
- nanos (nanos)
- Not1 (Not1)
- Not3 (CCR4-NOT transcription complex subunit 3)
- nvy (nervy)
- Pcl (Polycomblike)
- ph-d (polyhomeotic distal)
- Rcd-1r (Rcd-1 related)
- Six4 (Six4)
- sqd (squid)
- Ssb-c31a (Single stranded-binding protein c31A)
- su(Hw) (suppressor of Hairy wing)
- Su(z)12 (Su(z)12)
- tsh (teashirt)
- Unr (Upstream of N-ras)
